# hsa-miR-200b-3p

Organism: Homo sapiens
Source: ENCORI (starBase), predicted sites supported by Argonaute CLIP-seq

Targets (2004):
CDK2, SSR1, ARL1, GNAI3, DUS4L-BCAP29, LMAN2, MAP1B, CDCA4, NRP1, SGPP1, CITED2, PLPP6, SNX16, RBSN, CEP55, PBRM1, INPP4A, OCIAD1, CCNA2, SEC63, AC079594.1, FNDC3A, NAPB, RDH11, RNF145,
CPOX, TJAP1, PDZD2, LDAF1, FAM3C, RAPGEF1, TXNDC12, TRPM7, G3BP2, MTUS1, CHURC1, ALG2, ATP8A1, RPS6KA3, QSER1, MOB4, INHBA, MBIP, WASHC4, ADGRF5, MKLN1, SUZ12, SNAPC3, FGF2, SMIM29,
C1QL3, ATL2, MRPS35, SLC35E1, KCTD8, SIRT1, SHQ1, SLC4A7, MALT1, TIMM21, NAMPT, UGCG, PUM2, ELK4, KLF13, NPY1R, ZNF721, RLIM, UFM1, EEF1E1, FKBP9, XRN2, TTC33, IL6ST, CHD7,
SNTB2, MID1IP1, STC2, KDM1B, C21orf91, BTG3, COL12A1, DSTYK, DPYSL2, ABHD17B, GLIS3, RND3, ORMDL3, KDSR, SMAD2, FRS2, APAF1, ZNF25, HIPK3, SCML1, BSDC1, HIPK2, ZBTB16, IPMK, RFTN2,
DDX3X, GOLGA7, AHCTF1, AEBP2, GLRA3, CTSC, POLK, ANAPC7, HP1BP3, ARHGAP20, LYSMD3, VTI1A, TNFAIP3, FUBP1, PRKACB, FBXO28, RICTOR, PRRC2C, PSPC1, ALCAM, WDR43, RTL8C, PAN3, ATP6V1C1, SETD7,
PPP2R5E, NDUFB5, AMBRA1, MIGA1, FAM107B, SYNCRIP, MRS2, MAP9, SLC4A4, ARHGAP18, RSL24D1, TRIO, PHF6, PNISR, HMGA2, GNG2, RAB22A, VTA1, PPP3CA, PALS1, GPR150, SDC2, SRSF2, BCL2L11, PUM1,
MTMR12, FBXO34, CDS2, BAG4, TMED7, KIF14, UTP25, IREB2, TERF2IP, AP1AR, ULK2, YWHAQ, MAT2A, TMX4, EAF1, DENND5A, GRIA2, SP1, CNKSR3, CDC42, FBXL16, SNRPN, GRK3, XPO4, VASH2,
CPSF2, DHX9, INPP1, EGFR, USP42, PFDN4, TTLL5, MCM10, ZNF652, SYT1, F3, ITPR1, GATA4, UNKL, TAF11, SPRING1, TAF9B, CBFB, SASH1, TLN1, RRM2B, EIF2S3B, ZNF518B, SPRED1, LY75-CD302,
ROCK2, ZNF644, FAM169A, RNF24, MED20, STK26, RRAS2, DDX1, KMT2C, PLS3, MAPK9, ARHGEF3, TSPAN13, STAM, SLC31A1, MRPL42, ATRX, RFX7, LMO7, SKA2, CREBZF, JMJD1C, MAP2, NCAM1, TAOK3,
SMG8, MYNN, GPNMB, ZC3HAV1, SPATA2, RAP1A, SYVN1, PRKAR1A, RPRD2, POLDIP3, GOLT1B, PCMTD1, RANBP6, PDCL, NUDCD1, MTM1, ITGAV, FIGNL2, CYTH1, FOXO3, PPFIBP1, FZD3, SLC35G1, AC099850.2, DDX46,
WDR47, KDELR2, SYNRG, HS2ST1, COMMD2, GPR180, TBK1, ZKSCAN8, SCML2, MMD, EML4, KLHL42, NUP43, ACTN1, KDR, TSC22D2, EXOSC3, SENP5, ACSL4, MLLT10, POGK, TSC22D3, CHRM2, KPNA4, BZW1,
TIMP3, PTPN22, SEMA3F, JUN, RNF10, TMCC1, GORASP2, UBAC2, SLC38A2, NEO1, LPAR1, SUPT4H1, OTUD6B, RNF169, RBM47, ZBTB24, TMEM170A, SLC38A1, PSAT1, SLC7A6, ZBTB10, RBM12, HACD2, RELN, AKAP6,
MTMR9, SRGAP1, TTC14, LCOR, NEK7, ANKRD52, TMTC1, STRN3, AC244197.3, ZNF236, NKX3-2, GATAD2B, DCP2, NECTIN4, ZNF740, LCP1, TPP1, ATPAF1, PATZ1, RAB31, FAF2, BRWD3, CCNG2, EDN1, RGS5,
CTNND2, NAB1, EXOG, RBM12B, PKP4, CCNT1, FOXD1, ABI2, RNF19A, CASD1, NCOA7, C1orf52, SERP1, MEX3B, FADS1, ASPH, ARHGEF1, RAB11FIP2, HNRNPH3, EIF4G2, NUFIP2, CFL2, FBXL3, SMURF2, AKAP12,
PIKFYVE, SRRM4, PRRG4, PSIP1, STARD4, TMEM192, EHD1, AZIN1, SMAD3, NID1, FGF5, PDGFA, TBL1XR1, SAMD8, DDAH1, GPATCH8, HIC2, VPS13C, CIP2A, DNAJB14, HLF, CDC14A, DR1, MAPRE1, ANKS1A,
LBH, PPP1R9A, PCNP, SMG7, CYRIA, MED13, SSX2IP, CCT6A, GSTA4, YWHAG, KRAS, ATP6V0A2, CLDND1, NADK2, ME2, DCBLD2, PTAR1, TMCO1, FMNL2, SLC5A3, ADIPOR2, TDG, MYLK, TNRC6A, XKR8,
ADRB1, ATP5MC3, MPRIP, CALU, LEPR, SBF1, GAPVD1, TRIM33, ALG8, HNRNPH1, ELMOD1, AKT3, BTBD3, NET1, DNAAF9, HIVEP2, GUCY1B1, IRF4, CNOT8, SNAP25, METAP2, VIRMA, UBA6, MSN, PPM1B,
NIPBL, LIMS1, MTSS1, REV3L, DPY19L1, C11orf58, TM4SF1, SUMO3, ARL5A, HDIP1, GMFB, ALDH1A3, CCN1, RLF, CHORDC1, TAF3, THRA, RBFOX2, GPRC5B, CYLD, SUPT20H, MIA2, APLP2, WDR45B, TPCN1,
RAB8B, VAMP3, FKBP1A, TANC2, SIK2, TSPAN12, PTPRZ1, AC092143.1, CHD6, SCOC, GOPC, DNAJC16, FAM120C, LRRC58, SMAD5, NUP153, ARGLU1, ATP11A, MED28, NEDD4L, ZFX, NUP58, PPP6R3, SLC30A7, ATP11C,
PDE7B, FOSL1, EPS15, LPIN1, TFPI, SCAMP1, PSD3, IGFBP3, CCDC43, RAPGEF2, FSCN1, NALCN, AFF1, AGPAT3, TUFT1, MOB1B, PLA2G12A, SNX6, MEX3C, PRKAB2, AFF4, OSTM1, TENT4B, SEPTIN6, PREPL,
PAQR3, CHD9, PTBP1, CYBB, TAF12, KIF11, PIP4K2A, TMEM167B, NRXN1, PCF11, SLC2A10, NCOR2, VHL, GART, CDYL, WDFY3, CDK17, PAG1, IRS1, DCUN1D4, CROT, NOAZFP, SFXN1, UBE2G2, E2F3,
MCL1, F2RL1, SLC25A42, SUCLA2, ARID4B, ATP2B1, SOX5, SLC7A11, CDC27, KIDINS220, SPTSSB, IFRD2, BRWD1, SLF2, ERRFI1, SPTBN1, CYB5D1, LPIN2, TOB1, XIAP, TMEM167A, CSE1L, PICALM, CDC50A, GPM6A,
TTBK2, CTDSPL2, SLC6A15, AHNAK, ELMOD2, AMER2, USP32, MEX3D, BLOC1S5-TXNDC5, SERBP1, BPNT2, MAP3K5, KLF4, NAA16, STK25, EFNB2, TOMM6, FIGN, LYPLA1, DTNA, VPS26B, MARCHF6, PDS5B, C2orf69, PLOD2,
MRPL50, SOCS4, THRB, ZDHHC2, SLAIN1, ARMC9, ZBTB20, KDM4A, TMX3, ITGB3, ILF3, PLPP3, TM2D2, SCAF11, ACACA, EEA1, CREG1, ZC3H6, KCNC2, G2E3, PRELID3B, LEMD3, MRFAP1, C6orf120, TBX2,
U2SURP, VMA21, FUBP3, CRIM1, AP001931.2, ZC3H11A, ZFHX4, ZNF724, RO60, SLC35G2, NEGR1, PLCG1, UBE2D1, TMEM237, PTPRJ, ETNK1, ZNF614, GNS, WRNIP1, DOCK4, FRMD6, LIMCH1, KLHL5, ATP2A2, RECK,
CALCR, NAGA, MAP3K1, SNX1, CRKL, PPP1R12A, NFAT5, KIAA0040, LMAN1, RHOA, GET1, TMEM135, PPP1R9B, ARHGAP19, NFASC, FHIP2A, CMPK2, TIMM17B, UBL3, MAPK1IP1L, TMEM267, OSBP, FAM135A, ADD3, SLC35A3,
PDCD4, PTP4A1, SESN1, IER5, RC3H1, CYTH3, TMEM64, CCDC117, TRAPPC8, UGT8, GNPDA1, RAB35, MIMS1, TSLIG2, VLDLR, VKORC1L1, IRS4, CKS2, PIGK, SORT1, NOTCH1, GXYLT1, NOG, FBXO11, PRDX3,
ZC3H13, LIN28B, CILK1, OTUD7B, PROX1, APC, ZNF780A, SIPA1L2, SERINC1, WASF3, IPO7, SEC31A, CDC25B, PDLIM5, NAP1L1, USP15, NAA50, MSMO1, PMAIP1, PREX1, EXOC5, RNF138, FNBP1L, EIF4A1, ZEB1,
TTR, TEC, KRABD4, SRP72, SEMA6D, ZC3H15, BLOC1S6, LRRFIP2, BEX4, GPBP1, EDEM3, NOL4, ANAPC13, TPGS2, CDH11, AL353671.1, LRIG1, OTUD4, ARHGAP5, DENR, ATXN1, GREB1, MYO10, SNRPB2, DLC1,
NPEPPS, UBE2R2, RYBP, PLEKHB2, MFHAS1, RAB21, CLCC1, SOS1, SHROOM4, SMAD1, MOSMO, HMBOX1, ACP1, MKNK2, NPM1, NAA30, MTF2, ATP1B1, AKT1, RASA2, TBP, CLIP1, EFR3A, ZBED6, USP14,
TM7SF3, AC068547.1, FGFR2, NUDT21, HERC4, OMG, MZT1, CAND1, LRP1, GINS1, GPX8, ARNT, RSBN1L, KANK2, PKD2, FGD6, NKIRAS1, RPL23, CDYL2, MARCKSL1, GMPS, HNRNPD, TUBB2A, INS-IGF2, SOWAHC,
SLITRK5, NEMF, PPTC7, ITSN2, ZNF718, SOCS6, POLQ, RETREG3, MED1, DDI2, MPZL3, RNFT1, CACNB2, HIPK1, ENSA, MED12L, TGOLN2, COL4A1, NDUFA9, INTS6, XPO1, TMEM161B, CBL, SINHCAF, ITM2B,
CNN3, KLHL2, FERMT2, ZFP36, NFIC, TMEM106B, HPS5, PKD1, CHML, CCNT2, PPP2CA, SIN3A, FLI1, CDK5R1, BTN2A1, ARHGEF12, EVI5, SACS, SLC38A7, ZNF638, CBR4, KCTD2, SCRN3, CNTNAP2, AL033529.1,
COQ7, C5orf15, SUPT6H, ZBTB44, PTPN12, DNAJC19, TCF12, SLC35F1, BLTP1, PLEKHA3, SGCE, SLC41A1, L2HGDH, DCAF16, RTN4, TRIM2, SEC16A, NHLRC2, ACTR1A, RBM15, COA4, ARHGAP35, CLCN3, PAM, MYEF2,
GDA, PPHLN1, ASH1L, ZNF783, PAWR, NDUFAF7, SERPINB9, CCDC85A, NSD2, SMOC2, AC098850.3, YES1, ID2, MYO9A, TCP11L2, NOP56, CHST3, RANBP10, INO80D, ARHGAP29, STK17B, ISCA1, RABGAP1L, YOD1, ARFGEF2,
SPAST, SHE, CRYZ, COPA, GOSR2, CCDC28A, BCAP29, LANCL1, HNRNPK, PIGM, ZFP36L2, NSMAF, MGME1, RIF1, TES, UBP1, GM2A, SYN2, AGO2, BDKRB2, MBP, TBX5, EMP1, CMPK1, MAF,
SAV1, KBTBD6, VDAC2, CEP350, WASF1, COX11, LIN7C, MAP3K7, FBXW11, PFN2, PRKCH, ELAVL2, CBX2, PMP22, ZNF770, CRYBG3, FAM222B, CASP2, TMTC3, SNAPC1, UBE2W, LAMC1, ADAMTS1, MBNL1, SPRY4,
RALGPS2, PRTG, DCUN1D5, ABL1, LHFPL6, ADCY9, LMO2, ZC3H7A, CD2AP, SZRD1, PIK3C2A, WDR77, TMEFF2, NPNT, LPGAT1, TMEM33, ACADM, SEC23A, KLHL24, CHD1, PAFAH1B1, DDX3Y, SUCO, TRAPPC14, PPIL4,
ACTR2, USP28, MYLIP, PTBP3, ELOC, GFPT1, ASB1, CDH2, LRRC8A, SLC6A11, USP31, CLASP1, PITPNA, OXR1, CAP2, MPDZ, LMBR1, MARK1, SLBP, SECISBP2L, PCDH8, RNF166, INSIG1, MYO6, USP25,
UBR1, TGIF1, TNPO1, KLF12, EPHA5, SYDE1, MAP7D1, BCLAF1, SEPTIN8, TMEM245, TBC1D9, AP4E1, SLC4A10, GPCPD1, NACC2, SOD2, HAPSTR1, RIGI, CCNYL1, SUPT16H, CDCA7, PIP4K2B, NPC1, NR1D2, TUSC2,
AUTS2, TIMP2, BACH1, KHDRBS1, ADAM10, RRAGB, DUSP7, NRG1, SAR1A, LIMK1, RADX, SMC4, ZC3H4, NOVA1, CDR2, IDS, MAP1LC3B, SLC1A3, RAB18, XTBD1, CARM1, EOGT, GLI3, HPSE, ZMAT3,
RPS6KB1, PPP2R1B, RNF13, DAG1, PHACTR2, FOXN2, HMGB1, FHOD1, PTPN11, ZNF398, PPARGC1A, ELK3, MMS22L, SP3, ZNF518A, ADGRL2, GTPBP10, CNOT9, EDNRA, SBNO1, MTFR1, ANGEL2, BRMS1L, HIF1AN, FZD6,
TACC1, GOT1, DEK, OAF, NCR3LG1, MBOAT2, ZNF711, RCHY1, KSR1, SF3A3, POGLUT2, GCLC, FNDC3B, SLC2A3, ABHD3, SHOC2, ZBTB8A, DESI1, EPS8, SLTM, PROK2, RAB7A, CACUL1, PJA2, ZNF697,
SLC35B4, ARHGEF10, DLL4, SRSF1, FAM8A1, PARD6B, TMEM41B, HMGCS1, C22orf39, PHC3, BBX, NF1, DNAJB6, NOS3, GPR137B, CDH13, IP6K1, IQGAP1, GATAD1, RAB6A, LBR, NBR1, NUP160, SULF1, SMARCD1,
KCNQ4, RUFY2, TET2, ENPP4, SNU13, IGF2, CKAP4, C11orf87, BTF3L4, ITPRID2, TBC1D12, MTERF3, C5, FAM168B, ERC1, FBXO33, CAPZA2, PELI2, CLDN12, CAST, TRIM36, PPP2R5C, ALG10, LIFR, DGKH,
N4BP2, NR2C2, TMEM185B, DHTKD1, AL132671.2, SHC1, UBE2I, MYZAP, YTHDF1, STARD13, TXNDC5, PTGER4, NRAS, CNTN1, VEZT, SURF4, POU2F1, RHOT1, NFIB, CSNK1G3, ELMO2, ANKRD40, TOMM70, GTF2A1, AC091167.2,
SEMA4C, IKBIP, RBM20, FN1, JOSD1, ESRRG, NEDD4, CPEB3, ALDH5A1, STAC, ZFC3H1, PLCXD3, PDZD8, FAM219A, ZFAND6, TLCD4, CHSY1, MAN1A2, SERPINE2, PAXIP1, PDE12, SPTSSA, AGGF1, ODF2L, CRBN,
TPD52, PLXNC1, ADGRL4, ZNF217, CTDSPL, MRTFB, WIPF1, STEAP2, EEF2K, SYNJ1, CADM1, IRF2BPL, NRBP1, VTI1B, GNG12, MARS2, PIGA, PIN1, ING3, ANO6, PPM1A, ERI2, FHL1, OGA, NR3C1,
RELL1, ATXN1L, CEACAM6, GREM1, HNRNPF, NAP1L2, TIAL1, STX1B, RAB23, LYRM2, CBX5, PLK2, UFL1, MGAT4A, SEPTIN11, BNIP3, ARF6, PCNX1, SLC25A36, CCND2, KIF13A, SLC25A37, PAIP2, ASAP1, AHRR,
SEC23IP, MGA, PEAK1, HOXA5, LMBRD2, C18orf54, TGFBR2, HNRNPA3, KLF3, CPD, IKZF2, RAN, TMEM43, ERGIC2, MIDEAS, CNEP1R1, USP9X, CALD1, RHOBTB3, SQLE, C2orf72, GATA2, TBC1D15, SLC25A32, FBXW2,
STXBP1, ETS2, LOX, CREBRF, PIGX, SIN3B, PALM2AKAP2, CLOCK, STYX, PPP1R2, KMT5B, SESN3, CCDC50, DDX6, LNPEP, GPR107, ADAM19, ERI1, NIPA1, STX16, FOXN3, AXL, ATP11B, HYCC1, B4GAT1,
ATP5F1B, HYOU1, DARS1, NAAA, EIF4B, NR5A2, PPM1D, POLR2B, TRIM23, SLC25A24, NCEH1, SHISA2, ABHD10, SLC12A5, TMPO, CXCL8, STAG2, TRIM35, PLAA, MED29, EFNA5, CEP120, ASF1A, SMARCA5, SOCS3,
TUBA1C, HSDL1, SHCBP1, UTP3, BRD10, ENDOG, TRIM59, MAP4K4, AMMECR1L, AC132217.2, CIAO1, VASH1, PROSER1, SLC16A1, CASTOR2, CLIC4, TIPRL, SLIT2, RAI14, SNAI2, VAPA, LATS1, CENPQ, SEMA5A, APOLD1,
EPB41L4B, EPAS1, AKTIP, AMFR, FRMD4B, YPEL2, MTDH, SUSD5, RAB5A, EIF3J, EIF4A2, THBS1, GABRG1, ZNF605, ZNF12, UNC50, GLUL, ATMIN, TTF2, ATAD2, ANP32B, DST, DEGS1, ABL2, SMC1A,
IQSEC1, SNX30, BICD2, CARNMT1, NCOA4, SLC11A2, DDX47, SNX17, KIF21B, TMX1, BCL2, PAPSS1, EMCN, HTATSF1, SERTAD2, ERN1, RPRD1A, PIM2, PDCD6-AHRR, LIN54, TLNRD1, ZNF267, CAB39, MARCKS, RAP2A,
STK38L, EIF5B, MAFG, CANX, ARPC5, ZFAND1, MBTPS2, NMD3, PAPOLA, ELL2, TRIM4, MCFD2, BASP1, SOCS5, DENND11, CORO1C, RNF122, OTULIN, MTMR1, MFAP3, NREP, RERE, FYRD1, C6orf62, DDX54,
CCNJ, ZNF280D, DNA2, ARPC2, GABARAPL2, B4GALT1, DAB2, ZFAND5, PURB, ZNF365, ADAM9, DDIT4L, TNRC6B, GABRA2, TP53INP1, HELLS, MYCN, NCOA3, ALDH1A1, JMY, TOMM5, PPP1R16B, LTN1, PTPN13, ROR2,
SREK1IP1, ZC3H12C, HS3ST1, UBQLN1, MRI1, FAM91A1, TFAP2A, DDX55, PKN2, B3GLCT, ZEB2, CUL2, EXOSC9, ESRP1, SRSF6, POLR1F, TMEM123, MPHOSPH6, MAL2, ZBTB34, MLLT3, GPATCH2L, TCAIM, RBBP6, AGPS,
SLC38A9, CCND1, NOL12, HSPA9, DNAJB9, RAC1, ALG10B, DIRAS2, TJP1, ARL6IP5, IRS2, DGKA, GOLM2, ATOSA, EGR1, BLTP3A, TUBB3, STX3, GABRB2, GIGYF1, LEPROTL1, WNK3, SERF2, GDI2, M6PR,
RAB3GAP2, BTBD9, EIF1AD, DLG5, KLF6, PNRC2, MGAT5, NOVA2, DZIP1, SLC35F2, BICD1, CBLL1, EIF4A3, HOOK1, ZFAT, SERTAD3, FAM217B, AGFG1, NIN, USF3, ZSCAN25, CTNND1, GULP1, AL135905.2, DNAJC5,
MGAT2, C5orf24, PPM1F, MOSPD2, NFYA, EXOC2, TNFSF11, OAS2, CAMSAP2, RAP2C, FDFT1, CTBP2, IFRD1, NABP2, TTC5, CASK, MSL1, PPP6C, PHF20L1, NCK1, PIK3R1, GTF2E1, ERBB4, GOLPH3, WDR82,
SERPINH1, ADGRL3, DCTN4, SRF, NAV2, ZCCHC2, ZCCHC24, TMEM68, SNURF, WNT5A, CRLF3, EIF1AX, XRN1, RBAK, SDE2, APP, TRA2B, FBXL20, S100PBP, FBXW7, RAP1B, FITM2, HBS1L, PITPNM3, PHF10,
TBC1D5, GLS, FZD5, UBN2, ITFG1, FAM13C, ABCA1, PM20D2, SLC36A1, ZBTB38, ALG13, THUMPD3, TMED10, SPTLC1, ANLN, MBNL2, PRKAB1, PCLAF, RAD18, UBXN4, VPS13A, CD9, ZRANB2, SMARCA1, PHF12,
RPL7L1, SS18L1, TEAD1, PTK2, PI4KB, RFTN1, TARDBP, PLIN3, PPP3R1, MAP4K5, FSD1L, UNC119B, UXS1, CEBPA, TRAM1, SEH1L, MAPK1, DCAF8, AHR, AC124312.1, KCTD12, FXR1, CREBBP, FSTL1, USP47,
RIC1, DUSP1, FANCL, MIEF1, CDK6, DPP8, SERPINI1, DCP1A, PLXNA2, ABCD3, CFAP97, NGRN, TMEM41A, PI15, YAP1, TIFA, HSPA13, ORMDL1, PSMD10, STOX2, SPCS3, AMOTL1, RAB3B, AP1S2, ZNF302,
HNRNPC, REEP3, ACP3, STAM2, ATP6V1E1, YEATS4, CACYBP, CDKN1B, TRIM71, ERG, LATS2, GRB10, ZFP14, CHP1, FOXF1, TAOK1, GPAT3, HNRNPU, AL365205.1, AMOTL2, RXRA, ARL6IP6, EXOSC6, ESM1, HOPX,
MED6, ARL15, ZCCHC14, BICC1, FLT1, AASDHPPT, ACADSB, ACYP2, PBX3, BAP1, NR2F2, RUNX1, BLCAP, GSKIP, TMED2, MOCS2, ZNF654, CHMP5, PIP4K2C, YWHAB, DYRK2, NTN4, PKMYT1, MAP3K2, ATG2B,
WDR36, SPRTN, CNIH4, ELF2, PTPN14, MMUT, UBE2K, PLAGL2, PTEN, CKLF, VEZF1, FRMPD4, RBM8A, CLCN6, ARHGEF17, ZNF107, NIPSNAP2, ZNF260, PAK2, ZMYND8, CCDC144A, CSRNP3, GPR27, TMF1, GOLGA1,
PCDHB14, SMARCAD1, FAM241A, PNN, TICRR, FCF1, TSC22D1, RNF103, ELOVL5, SEL1L, MTSS2, APBB2, BATF, RASSF8, RAB5C, MAGEA12, LDB3, RASEF, MXD4, CBX4, SMURF1, RNF11, OAZ1, WDR26, ATRN,
CCNE2, ABAT, STRN, PANK3, CHCHD1, PGM2L1, MTMR2, RTF1, PODXL, CELF1, FYN, VCPIP1, AHI1, SWAP70, GUCY1A1, CUL3, ARHGDIA, ADAMTS9, RBL1, SH3PXD2A, TMEM165, STK38, COL1A2, MATR3, GJC1,
SLC39A14, LIN7B, IRF2BP2, ATP13A3, PRKAG2, RASSF2, ST3GAL2, ABCC9, KBTBD11-OT1, OSBPL8, GLUD1, NDN, MYB, TGFBR3, EIF4E2, SLC35F5, ZDHHC17, CKAP5, UBE2N, OSMR, EWSR1, CDC42SE1, TRIM22, MINPP1, CDK12,
CCSER2, PAK6, EIF4EBP2, ZNF292, PWWP2A, ARID5B, TIMM10B, KRABD5, BCORL1, KMT2E, KDM7A, S1PR1, TNKS2, STK4, ZNF532, NRCAM, MON2, DENND5B, ELL, CHMP1B, PRNP, TMA16, PPP1CB, C2orf42, PCSK1,
SYNPR, ENOPH1, SC5D, EDEM1, CCSAP, RAD21, GAB1, NRIP1, FRMD8, TCP1, CERS6, PRDM2, STRADB, ATP6AP2, CLSPN, DDIT4, RNF38, ARIH2, SSR3, SPART, TIMELESS, WDFY2, UBE3C, PPP4R2, AAK1,
RIMKLB, ZBTB35, BMI1, SYT11, SLC6A1, TTC3, CACNA2D1, AP1M1, SFPQ, FGF1, SLK, IARS2, CMBL, LYN, ZBTB6, RNF2, MRE11, PDIK1L, FMR1, OGT, STX6, HECTD1, PTGER2, GALNT2, STXBP3,
PKIA, NFIA, MTR, TBC1D22B, DENND6A, MYT1L, ANP32E, HEBP1, CHD2, YTHDF2, NAP1L5, ADRB2, GAS7, LY75, EPDR1, YLPM1, CDC42SE2, PAPOLG, CDKN2AIP, LUC7L3, ORC5, IGIP, LYPLA2, NSMCE3, PEG10,
VDAC1, DNAJC8, TRAPPC6B, GABPA, KATNAL1, GOLM1, KITLG, SPIN1, MIB1, QDPR, FBXO30, CADM2, HLTF, ARHGAP17, LHFPL2, MARF1, MIER3, RABEP1, TPD52L1, TSNAX, SLC30A5, MAP4K3, BTRC, ING2, SH3BP5,
BKGD, UTY, USP33, FUT4, FOSL2, MORC3, SLC39A10, MED9, SLC41A2, AC012213.5, CD59, KLHL20, CDC42EP3, RAP2B, FEZ2, BCLAF3, TNFRSF10B, HEG1, MMP16, RNF170, CNOT4, ZNF207, STAG1, PDCD10, SUB1,
ASXL3, CDK16, HSPB7, BNIP2, CUX1, JAZF1, AL138752.2, ZNF148, KLF9, ARL2BP, CDC73, WSB1, TWSG1, GREB1L, SCD, CYRIB, FOXF2, YPEL5, NAV1, USP6NL, RNF111, PAICS, ZYG11B, RAB14, ARIH1,
TNS3, SLC7A1, COPS8, RAB34, ETS1, JCAD, TINAGL1, DERL1, SRSF11, STAU2, FBLN5, SGIP1, RDX, NCKAP1, TRIM52, HSP90AA1, AL445685.3, FOXK1, IGF2R, PIP4P1, ZBTB5, C4orf46, CDT1, RRP15, HMOX1,
NDUFS1, VGLL3, NUDCD3, PFKFB3, TNS1, TMOD3, FANCF, ASCC3, GAN, MIER1, REV1, ITGB1, MTAP, FAM76B, CGGBP1, FXR2, KDM5A, TCF4, PTTG1IP, DLD, ZNF362, INPP5F, SAT2, MREG, FNBP4,
ARK2N, QKI, RUFY3, TCEAL9
